Gene set: Hepatic Methionine Adenosyltransferase Deficiency
Species: Homo sapiens
Database: Harmonizome dataset DisGeNET Gene-Disease Associations
Link: https://www.disgenet.org/browser/0/1/0/C0268621
Set type: disease
Association: gene-disease associations curated from genetic association studies
Measurement: genetic association by data aggregation from genome-wide association and other genetic association studies

Genes (16):
ACAT1, ADK, AHCY, ALG1, CBS, FAH, GNMT, IL6, LOC102724560, MAT1A, MAT2A, MCCD1, MMP2, MNAT1, PEA15, SPP1
